# H3K4me3_CD4+ CD25int CD127+ Tmem Primary Cells

Organism: Homo sapiens
Source: Harmonizome dataset Roadmap Epigenomics Histone Modification Site Profiles
Set type: histone modification site profile
Association: gene-histone modification site profile associations by modification of histone near gene in cell or tissue
Measurement: histone DNA-binding by ChIP-seq

Genes (2163):
EFTUD2, DYNC2LI1, EDC3, GLIPR1L2, KLHDC3, C14orf132, FBXL12, SACK1G, DYSF, VCF2, APBB3, DLG4, ADAMTSL4, DLEC1, DTL, CAB39L, IFNLR1, ABRAXAS1, EIF3F, JKAMP, KLHL8, HPDL, BRD8, ISCA1, HSCB,
GJB6, APEX1, CCNJ, HPCAL1, CERS2, CA8, CCDC7, GART, ARID4A, DOK1, BPNT1, ANKRD16, KCTD3, BHLHE41, CHCHD7, GLMN, NOPCHAP1, DERL3, CPEB3, HES2, GRK5, CYB5D1, COMMD8, EMSY, ARHGAP21,
HMGN2, ATP1B1, CHM, ABCC4, CZIB, ACSM3, DPYSL2, GLMP, DNAJC9-AS1, DTNBP1, EMC8, EFNA4, CCDC13, KIAA0319, LAP3, CHFR, CASP3, DNAI2, STUM, DUSP2, BRMS1L, CCDC157, LDAH, AP1AR, BAIAP2,
FHIT, RTL8A, CCNB2, GPN3, GRPEL1, FN1, C10orf88, C11orf65, CCNC, SHTN1, FAM86C1P, ADARB1, BBLN, CCDC134, HLTF, SLC71A2, GJB2, COPS3, COL4A4, GRID1, ARL4D, HOMER1, HEATR1, CTTN, CCDC83,
ALG14, DNAJC30, ARL8A, KATNAL2, GINS2, H6PD, GCSH, HECTD4, EDA, NKAPD1, IRGQ, GGN, AGTPBP1, HSD17B7, ARHGAP1, HEYL, ANKRD26, CMIP, DERA, CHCHD10, DDX51, IMPDH1, HMGCL, BTF3L4, FAM171A1,
DVL1, ASB8, EXOSC5, HS3ST1, CDKL3, EXOSC4, KTN1-AS1, ITIH5, DCTN5, HS2ST1, FBXW4, GBX1, EXO5, CEP126, EXOSC9, DHRS7B, GLB1L2, GNAZ, HDAC1, DAB2, JRK, C1orf52, EXOSC6, BLCAP, CA12,
ECHS1, ABHD5, ANKRD36B, CYC1, CDC42BPB, BSN, BCL2L12, AAGAB, CCT7, C2orf69, LCMT1, CHKA, KLC4, EMG1, H2BC14, CCNYL1, DDX59, CCDC28A, FMO5, KNSTRN, DKC1, ADAT2, CA2, C1orf21, CDK11B,
ANKRD42, CNEP1R1, ACBD6, GSTM4, AACS, EPHB6, FGFR4, DHCR24, DROSHA, CALB2, DHX57, ATG16L2, CNPY2, CYB5R1, CDKL2, LARS1, CYSLTR1, COPS7A, ABCG2, CABYR, EIF3G, C22orf23, PRXL2C, ANAPC15, ERMARD,
CCT6B, CEP83, ADAM8, HSF1, CTR9, GPRC5C, HIPK2, FAM149B1, CHAC1, DHFR, DESI2, TMEM94, ANKRD49, PHETA1, FAM185A, CCDC85A, SPRING1, ACYP2, GPX7, KIF6, MINDY3, LACC1, DLX6, EFHD1, GGCX,
CAMK1, ANKMY2, C17orf107, CDK10, FUCA2, EXTL3, BRIX1, HBM, FBH1, EIF2S3, FGGY, EBNA1BP2, DYNLT3, DMAP1, KIF13A, ALDH1A2, CLUH, FANCE, DDX46, ACHE, AGPAT4, CHAF1A, FAM171B, ITGB1BP1, ALKBH8,
KCNIP2, DTNB, CHUK, HERC6, GBA1LP, SELENOI, FLT4, FBLN7, GAS6, KCTD17, GRHL1, CCNL2, CENPQ, FAHD2A, EEF1B2, CEBPA, EIF2B3, CANX, ASPHD2, DSP, CHD9, CUTC, QNG1, MIGA1, BMI1,
DYNC2H1, GATAD1, CHIC1, GDF7, HNRNPA1P10, CYBA, ACOX3, APOBEC3B, ATP11A, GM2A, JUP, COQ5, BUB1B, CPT1C, KPNA5, NCBP3, CBFA2T2, CABIN1, BCORP1, CPQ, KCNMB4, ERMAP, CEP89, C8orf33, ITGA3,
COG7, BPGM, RUSF1, IPO13, MIMS1, GMPPB, HNRNPUL2-BSCL2, QTGAL, HDHD5-AS1, BMAL2, DCHS1, GON7, ARMH4, DISP1, ALKBH4, ERGIC3, CYB561A3, ERCC6L, HAAO, GNMT, FRAS1, DAAM1, AQR, EIF5B, FBXO21,
MRPL58, DDX18, FN3K, ESS2, CDC25C, IQSEC1, BORCS7, KANK1, CHAF1B, DAP3, KIF5A, METTL26, KLHL22, KIAA1586, HELZ2, DNAAF4-CCPG1, GAK, ELAPOR1, CDCA7L, HARBI1, FSD1L, DEPDC1B, KCTD10, HGS, APPL2,
DAGLB, FBF1, C21orf58, INTS8, CDIP1, ARAP3, DENND6B, CFH, FBRSL1, CMC4, KLF14, GADD45G, ASB1, BBOF1, CUL4A, AVEN, AP1B1, DHTKD1, FKRP, DET1, CIB2, CDC26, ATRNL1, ARHGEF37, ESRRA,
AFAP1L1, AKAP7, BCAS2, DTD1, FAM221A, FTO, NAXE, FXR1, BBIP1, KIAA0319L, CNKSR2, FSAF1, DNAJC22, CHSY3, BTG3, ATP5MC2, ARL2-SNX15, KIF4A, BRME1, CETN2, ALDH1B1, ISOC2, ATG13, IMMP2L, DRAXIN,
FADS3, DMC1, IFT172, HIGD2B, HDGFL2, DSN1, HSBP1L1, DDX50, ANKRD36, CPXM1, ATP9B, IWS1, CTHRC1, HILPDA, CSTPP1, EZH1, ABCD4, CCDC181, ALDOA, HARS2, ITGB3, AHCTF1, KIF27, DCAF13, ABAT,
ANKDD1A, ENTPD5, L3HYPDH, IDE, DOLK, AMOTL2, GLRX5, ISL2, CPNE8, BBS1, INTS10, ELMOD3, KIF24, CEP70, COX20, C1orf122, ATP6V1H, APOM, C1QL4, GNPAT, FAM174A, B3GAT1, FCSK, CCDC14, DTX4,
CAT, CBX1, ALMS1, ANKRD20A5P, HCG25, GPC5, CASTOR1, C19orf47, BBS7, ANXA4, GALNT4, L2HGDH, CITED1, KIF2C, ARFIP1, FGD6, ATP5MC1, HSPE1-MOB4, AP3S2, EPHX4, B4GALNT3, GANC, DOCK3, CPSF1, TMEM250,
TSLIG3C, DENR, BMF, COL6A1, SIRAL1, ADAR, EFHC1, CXCL2, DNAJC19, ACY1, RNF32-DT, CMPK1, CLGN, UQCC6, CAPN10, CH25H, FNTB, H4C8, VPS26C, INPP4B, EIF2B1, IRF6, DDX31, DDX60, COX4I1,
AGBL2, HCN3, ISM1, CNOT6L, FXYD7, CFAP418, DYNLRB2, COG2, HMCN1, ENHO, DDX11, ENDOG, IP6K1, CHAMP1, MIMS2, EIF5, BIN1, ARHGAP12, ECI1, DEPDC7, AP1S2, ELOVL1, LARS2, IGSF3, ATP5PO,
C14orf93, ECSIT, FBXL6, HPRT1, DGKD, ENGASE, ENTPD2, KLHL27, ANPEP, ETV4, INTU, AURKB, ALG3, KDM4A, ARC, CTH, CCNA2, FPGS, AURKAIP1, DLX4, CRYZL1, BARD1, CFAP70, KTN1, EIF4EBP1,
CDKN2B-AS1, KCNJ10, FLVCR1, ANKRD53, FRMPD1, ANXA2R, KIF20B, DHRSX, CRELD2, CDKL5, DPM3, KIF1B, GSTO2, BRCA1, IMPDH2, FAF2, GASK1A, CYP24A1, GNB4, DLL3, DNAJC13, EGR1, ESD, CACHD1, GOLGA2,
CEP19, COA5, FAH, CENPA, CNPY4, ATP8B2, IFI27L2, SPMIP4, CLHC1, BACE1, DHX40, DEPDC1, DIS3L, GSK3A, CENPE, IFT88, B3GNT4, CAND2, ELMOD2, ZBED11, ATP1B2, ADAMTS7, GGA1, ARL1, ALDOC,
EIF4ENIF1, ATAD2B, CCNE1, CDC20, CBL, CEP290, CR2, ARL15, FAM216A, CGN, ETNPPL, C16orf95, CETN3, QTMAN, KIFBP, ATP1B3, ACO1, CCNQ, CDH24, DACT1, BBS5, NOP53, JPX, GTPBP10, ENTPD3,
IL17D, FKTN, HIBCH, FH, CTNNBIP1, CHAC2, KIRREL2, FLVCR2, IDH3A, BST2, EIF4G3, DDX19B, DENND3, ALG6, ATG10, COMMD4, ERLIN1, ICAM3, C2orf15, GINM1, HDHD2, FAM86B1, ACER3, CYB561D2, HS1BP3,
CCDC136, GALNS, COPZ1, EPG5, BEX4, IPMK, ARHGEF3, GINS4, H1-2, FOXD3, LARP7, CEP250, ADGRL1, APAF1, EDF1, BIK, GTF2IRD1, HIP1, ESRP1, MINDY4, FUS, HSD17B14, CLU, JMJD7, CAPNS1,
CRACR2A, ATG12, CLTC, CD40, CDK19, ARFGAP1, CELSR3, ISCA2, G2E3, AUP1, DCAF8, CDHR2, GAB1, CHRNA5, ANAPC13, CAGE1, FXR2, HEATR3, CLBA1, ACAD9, ATG3, ARMC10, KCNH1, ARHGAP26, FAM222B,
BPHL, ADGRG6, FAM241B, CDK18, GPRC5B, IFITM2, AP3B1, CFAP65, ATPAF2, COG3, DUS4L, FOXRED2, KCNH2, ERP44, OTULINL, ITFG1, GADL1, ERICH6, CALU, CNTFR, GPATCH11, CASTOR3P, DCUN1D3, ATP6V1C1, CHST2,
ART5, FNIP1, H2AC12, CCDC180, BIRC2, CMTR1, FAM3C, KLHDC2, FKBP11, LTAP1, GUSBP11, CENATAC, AHI1, ATOSB, DHDDS, BRPF1, ING4, DGKE, CDKN3, DPY19L3, BIRC5, BTN2A3P, DNAJB5, DNAJC28, GSTT1,
FAM24B, BCL2L10, DXO, RAMAC, ITGAL, IPPK, EOGT, BCL7C, ATG4D, BLM, FAM219A, ALG10, CEP170, FDXACB1, ATXN7L2, ATP1A1-AS1, CACFD1, FLT3, EVA1B, FBXO22, ABHD14B, COQ7, BBS4, FAM181B, HNRNPUL2,
CSAD, IFT52, FUNDC1, KCNG3, KATNB1, HRK, CMTM2, GTF2H2C, EVA1C, ERCC4, DRAP1, ENTPD7, CPE, DBF4B, RTL6, DPCD, ACER2, EML5, ACADM, CCDC66, KRABD4, IL17RE, AFMID, RTRAF, CFAP69,
EOMES, H2AC15, RTL8C, IFT20, CRTC1, CMSS1, ESPL1, C21orf91, GTF2F1, ATXN1L, TAMALIN, KLHL26, DNAH6, IFI30, DCBLD2, FRYL, KIF20A, GSTM2, FBXL19-AS1, FHIP1B, ING3, IFTAP, CYS1, IFT57, CCDC39,
FZD4, HACD1, ATP8B3, GIN1, CBX2, ALAS1, BAIAP3, CRLS1, DISP2, ARIH2OS, H2BC10, MACF1, GPER1, KIF26B, AFG1L, GPALPP1, BTD, ALG11, CAMK2N2, KIF9, CEP78, CECR7, CD79A, COX15, EMC7,
AMIGO2, FMO4, ATG101, GIPC2, CTNS, CYP51A1, H3C6, ASF1B, ERCC2, CHMP1B, GBP2, UTP25, EPC2, IL15, BRPF3, CDPF1, HLA-L, GNG7, COPRS, IFT38, EXOG, CCDC124, EXOSC7, CEP131, KLHDC1,
CRABP2, APH1B, TIMM29, ABCB7, KIAA1958, FANCC, C1orf220, HTT, CHTF8, ERC1, CAMTA2, DMAC2L, ATP5MG, COPS2, KLHDC8B, COLGALT2, CPNE2, CHMP1A, HERC3, CENPS, CADM4, EDN1, ADAMTSL5, GLI4, GPR19,
KCNK15, DOCK7, ASL, ANAPC7, HNRNPA3, CTDSPL2, BLVRB, CNIH1, ARRDC4, EXOC3-AS1, GRM8, AGO3, ERVMER34-1, FPGT-TNNI3K, CALR3, CCNF, HEATR5A, CYB5R4, ZNF875, CITED4, GPR3, CEP152, DRC11, CRADD, ISM2,
ASH2L, ANKLE2, CABLES2, APLN, IRF8, GLYR1, KHDC1, HOOK3, CABP1, YJU2, HOPX, DRG1, GBGT1, DPH2, ENKD1, AIG1, GPT2, ACSL4, CISD2, ELOF1, ADSS1, KIAA1328, DHRS4, DNAJC25, ABL1,
AGGF1, APEX2, COXFA4L3, FAM32A, ADCY3, CCNT2, C3orf62, CCDC138, GAMT, HERC5, DTD2, CKAP4, GTF2H3, ARHGEF6, CEACAM21, APMAP, FLVCR1-DT, CRPPA, C19orf44, FAM86HP, CASC2, FANCI, ABL2, DEF8, KCNJ11,
ANKRD18DP, MTRES1, PCLAF, HMBOX1, KLHL12, CPEB1, HELLS, ACVR2B, GNPTAB, FBXO5, MRNIP, CRYL1, ARL2BP, ABHD14A, AASDH, ARMC2, ARL6IP6, HSD17B7P2, SPOUT1, C15orf40, ID1, BATF3, ANKRD6, CLP1, BNIP3L,
DNAH10, DUS1L, ETFDH, ARFIP2, ELP5, SMIM29, CYRIB, CDC23, CXCL3, GMEB2, ASF1A, INTS2, ATG14, ALKBH6, CR1, ABCA7, DUSP10, CWF19L1, ADAMTS6, FANCA, STMP1, CNN3, GOLGA1, ESCO2, IL18BP,
COQ3, INSM2, TLCD3A, DGAT2, EXOSC2, CYP4V2, GSTCD, C3orf52, B3GALNT1, DIS3, PEX39, ANKRA2, DDX23, CD320, F2R, HAR1B, CALCOCO2, HSPA6, GAREM2, C4orf46, CASC3, CDCA2, DDX41, JMJD7-PLA2G4B, CCDC117,
CLMN, IMPACT, IDNK, BANP, CERS4, DACT3, AGMAT, KANK3, TWNK, ANKRD63, COG6, EFNA1, EME1, DYNC1LI2, CLN8, BBS12, HMG20B, EP400, FAM161A, GMPR2, ATP8A1, ANKIB1, EXOSC1, EIF2D, DENND10P1,
ARL2, HES5, GAS2L1, LCLAT1, G0S2, CAMKMT, HSPE1, CFAP410, GJC3, BBS9, CCT6A2P, FAM168B, TMEM266, BMPR1A, ANAPC11, CTNNA1, FBXO30, GAB2, BEND6, CLIP1, CRYZ, KCTD21, CEP63, NIPSNAP2, ZFTA,
IDH3B, DHDH, ENO4, LAMC1, EBP, ELOVL3, CYB5R3, BCKDK, DNAH3, TOGARAM1, AHDC1, EFEMP2, ATG4A, BORCS7-ASMT, ATRIP, DNA2, IRF2, GTSE1, CLCN3, BOD1L1, AQP11, CDIPT, DNAJC25-GNG10, EVI5L, JDP2,
GTSE1-DT, ERAL1, KCTD12, ESYT3, HNRNPA1, CD302, GOLGA3, CIAO2B, GEN1, ATP10D, BNIP3, CIAPIN1, HROB, CPTP, CYB5B, FBXL13, KCNJ4, ATP6V1D, HELQ, CMAHP, CHMP6, AMER1, ACTR5, DNAJC17, FRMD5,
CCDC137, ILDR2, ICAM1, SLC71A3P, DNAI1, ACO2, CXCR6, EFHC2, DBNDD2, AKAP9, DCUN1D2, HYI, AKAP13, ENAH, ADD2, GORASP1, IGF1R, KLHL18, FAF1, YJU2B, LETM1, H4C16, GIMAP4, SGF29, CCDC34,
HYKK, EXPH5, CDC40, CRK, DNER, FZD5, CPSF3, HRH2, FAM131B, GALNT11, CEPT1, LAMA5, ASB13, DNM1, HEXA, CORIN, C8orf58, ATF7IP2, ATP6V0D1, DESI1, DEMA1, ARRB1, GUSBP4, KDM7A, EIF4EBP3,
ARSK, BRCC3, KREMEN2, ERI3, KCNQ1OT1, FDPS, DHX30, AAMP, HMGXB3, HDX, COMMD10, ARHGAP31, EMC3, NICOL1, FAM66C, MYORG, AKIP1, EVI2B, APOOL, PABIR1, GINS1, AFG3L2, ASPM, CARS2, IRAK4,
GPRIN1, DNASE2, ERCC6L2, CEACAM1, H2BC15, IGSF9, ABCA11P, CEP192, CFAP36, ATP6V0B, KRAS, IL12A, CCDC93, AP5Z1, EIF2AK4, CLDN1, ECE2, BRI3, C1GALT1C1, CKAP2L, ING5, IFRD2, FAS, HACD2, KCTD9,
HPGD, COMMD9, EEF2KMT, ACKR3, CBX6, CCDC102A, KIDINS220, DHX34, DNAJC27-AS1, GPATCH4, EXOC3, AKT2, GTF3C2, ASPSCR1, C14orf119, CEP72, CPSF2, GIMAP8, ATP5ME, CYP2R1, ATAD3A, HMCES, COPE, HES1, ECD,
INTS4, GCN1, CCDC62, DNPEP, FANCB, BZW2, ANAPC2, KLF11, AMMECR1L, DNAJB9, HJURP, CDC42BPA, HSD52, ARMCX5-GPRASP2, ANXA5, IKBIP, AREL1, GFM1, DOP1A, EFNB2, INTS12, ERBB3, COMMD6, CBY1, DAGLA,
GRHL3, GPKOW, ARFGEF2, ERP29, C9orf163, BDNF-AS, JAZF1-AS1, GAS2L3, CIPC, CA13, CCKBR, CHERP, GPR18, C12orf43, ARRDC2, KBTBD3, KCTD18, EPS15L1, CHN1, CEP20, L3MBTL1, CACNB4, ELP2, HCG4, CAMK1D,
EXO1, CCDC169, ASAH2B, C16orf46, CWC25, GFM2, KLHL2, BEND5, DUSP23, GAS1, CTSF, ENDOV, AMDHD1, CPED1, JAGN1, C12orf56, DDOST, DCTN4, DLGAP5, KIF14, ECH1, FLYWCH2, ACIN1, CWC15, CIMIP5,
BPTF, DNAAF9, HMGXB4, GARS1, FAAP100, C1orf53, ARSA, CYP39A1, C12orf42, ICE2, FLJ30679, GJA3, DNLZ, BANF1, DDX60L, AOX1, KIF3B, GTF2H2C_2, VIRMA, FREM3, DRAM2, CDH23, ECRG4, ETV7, CWF19L2,
ALDH6A1, FKBP8, CDC7, EPHA4, DOK4, AIFM1, BCS1L, AGL, EXD2, CDK5RAP1, FBXL20, EIF3D, EXOC4, DCPS, AUTS2, HIBADH, HEBP2, FLNC, ANKS6, IDI1, E2F6, INTS5, CCDC146, KIZ, ADAMTS10,
ERBIN, C2CD3, ATG4C, GBE1, EPSTI1, DAPK2, HSDL2, FGD2, ANKRD28, DMRTA1, APOBEC3C, FCHSD2, FNDC1, FANCG, ELOVL7, CCDC107, G6PD, DUSP3, ENPP5, ECI2, CCPG1, BTRC, C6orf52, COL4A3, CYTH3,
KLF10, CSTF2, CCDC121, HPN, COQ4, CD70, CTTNBP2NL, ARHGEF7, IGFBP6, ENPP1, BCAR3, MRM2, CD99L2, EPB41L2, COPB1, CLIC4, C1orf56, AIM2, CSTF2T, AP2A1, ACTR1A, GPRC5A, BMS1P4, EBPL, KDM2B,
BLVRA, ACVR1B, C9orf72, FAM161B, ARL4A, AHSA1, DNAL4, HADHB, GPC2, BBS10, ALDH5A1, HSD17B4, FANCF, CPLANE1, EZH2, LARP1B, IMPA1, SVBP, ITGB5, EPHA3, GNB1L, IL12RB1, DPP7, KIF23, FAM81A,
ABHD1, HAPLN3, DHODH, ZNF473CR, HAUS2, CLSTN1, IFT81, FAR1, WASHC2A, CPEB4, C11orf71, GFOD2, DNAJC10, HMGCS1, ADRB1, ATF5, CDC6, KIAA0930, ARMC3, EIF3J, GMIP, CISD3, FBXO38, GRK3, B3GALNT2,
IFIT3, CKS2, FPGT, HEXA-AS1, GUSBP5, CFAP276, ATP6V1C2, ANKRD35, DDX11L2, H2AC20, CCDC169-SOHLH2, BST1, B3GLCT, KCNC4, FGF18, EFR3B, CDK5RAP3, GALE, EFCAB12, ALS2CL, CNOT4, KRABD1, COX7A2, DCTN6, GPR137B,
GTPBP2, GK, CYB5A, DNAJA2, CRELD1, CHCHD5, ANLN, FZD7, CD109, CLK2, IMP4, COQ8A, JOSD2, FNDC4, CALM3, COL6A2, ADAM17, DBNDD1, EARS2, KIF19, TEDC2, CD8A, ALYREF, IRAK1, ATP6AP2,
ASAP3, DOLPP1, ERO1B, GTF3C6, COQ9, CBFB, F2RL1, GFPT2, GDAP2, ABHD17C, HNRNPA1L2, DYNC1LI1, HCCS, CKS1B, H2BC9, NOCT, CEP68, LAMA3, CHST10, FNBP1L, DNMT3B, ALG1, ACTR2, C9orf40, LACTB2,
AK5, HDAC6, CC2D1A, ANXA2, ISY1-RAB43, GGH, CDC27, FKBP15, FAM114A2, IFT22, C20orf96, FERRY3, CFAP263, C5orf22, BANK1, BCAT2, SLF1, EFL1, HADHA, GK5, FAM133B, WASHC5, FAM201A, DNTTIP1, DNAL1,
CLASP1, ABLIM2, DZIP1L, GSTZ1, HECTD2, E2F1, CEP76, ARFRP1, GPC1, CAPN5, FAM3A, DHRS7, H2AC16, GEM, CEP43, FUCA1, CDKN2B, VMA22, INO80, KRT18, EXD3, DENND2C, ADPRH, FBXO2, KAT7,
RTL10, CD99P1, XTBD1, ARL11, ETFA, IRS2, AVPI1, ATAD3B, EIF2AK2, ARAF, HDAC3, CFAP57, HMGB3, GNRHR2, EPHA2, ISG15, BMP6, GABPA, ACSF2, CACNA1C, C3orf80, GPR27, BCAN, EMC6, KLF7,
CR1L, DDX49, CASP12, CAPS2, GID4, KLF4, GNL3, CFAP206, CYSTM1, KXD1, LANCL2, APEH, C17orf100, GRIPAP1, HP1BP3, CHCHD3, CTU1, CSNK2A2, CCT3, ERCC8, CSRP2, BABAM1, ABHD11, PGCKA1, CEP162,
IK, C5orf52, CENPO, LAMTOR5, ARL10, AMDHD2, ODAD2, CENPF, GSC, ATG2B, COG8, GOLGB1, C7orf25, DCAKD, CIMIP6, DPP9, SLC60A2, KDELR3, INAFM1, DPP3, DNASE1L1, AP1M1, DNAJC14, DGCR6, C12orf60,
ACSF3, CDKN2A, DMXL2, DCUN1D1, HAS3, DUSP12, HIPK3, GSTM1, DMXL1, ARMC7, BTN3A3, ACAA2, ATE1, COX11, MATCAP2, CENPH, FAM110C, MTRFR, B9D2, ANKRD9, FIP1L1, FIGNL1, ALG12, ATP5PB, DHRS3,
EPOP, DYNLRB1, CCDC59, BORA, CRIP3, GFRA2, ENDOD1, CCDC191, CHST14, COMMD2, FAM162A, DTYMK, CDC25A, ACTR1B, BTBD6, CHD7, ACLY, INTS9, RIDA, DUT, BCAS3, GPR63, CDK11A, GTF2E1, GALNT12,
ELL2, EPB41L4A, HECTD3, CCDC122, FCHSD1, C5orf24, FAM151B, ABHD6, CREG2, CCDC43, SANBR, HCG11, DCTPP1, CXCR3, GUSBP2, DHX29, CEP170B, DPH6, FAM131A, GFER, DIAPH3, CCT5, ASCC2, CINP, C1QTNF1,
GUSBP1, FANCD2, ACTR10, DDI2, ACBD4, AKT1S1, COG1, CD2BP2, BBS2, ANKRD33B, CDK8, EIF2AK1, UTP4, IVD, C4orf36, BICC1, IFIT1, CORO1C, KDM1A, ITGA1, FAM24B-CUZD1, FAM86DP, PAK6-AS1, DSCC1, DHRS4L2,
ARHGAP33, AARS1, ESR2, DNAAF8, ATP6V1B2, ELMOD1, DPY30, AGRN, ABCA5, CMPK2, GSS, EEFSEC, BMS1, FEZ2, FAU, DHX33, GARRE1, EPHA7, BOP1, EIF1AD, DCBLD1, H2AC11, DDX54, BRCA2, COLGALT1,
ALG8, GAPDH, CES2, H2AC14, CCDC88A, ABHD14A-ACY1, GSTP1, COL25A1, ASCC1, FBXL18, BAHCC1, CDT1, CKAP5, B4GALT2, CHCHD6, C9orf78, IFI6, ISY1, CD2AP, DYRK3, DECR2, C19orf48P, IFNG, ADISSP, KAT5,
ATXN2L, MIR4453HG, GPRASP3, CCT6A, H2BC12, GOSR1, CLCN5, ADIPOR2, KCNJ5-AS1, HADH, VPS35L, CHD5, GSN, DHRS4L1, KLHDC9, AKR7A2, CRY2, CLYBL, CCDC184, DDIT4L, HSPA2, IMPA2, CCAR1, BUD31, ARID3A,
MACIR, CLASP2, CLDN12, DCAF17, HMGN4, ARL16, EHHADH, FAM222A, ADPRS, CRISPLD2, CCDC92, DOC2A, GTF2H5, DPAGT1, C8orf82, DDX52, FNTA, CLIP4, CYB561, KRTCAP2, ALOX5, ATRX, HACE1, HEATR5B, ENPP4,
FGF22, ATP5MJ, DPY19L2P2, CDC42BPG, IRF4, ERLEC1, DPY19L4, HACL1, ABCB8, PIMREG, HLX, CLPTM1L, INTS15, HSPA14, COL23A1, ETNK2, ACAT2, ARHGEF40, KRIT1, IPO7, CRAT, FAM227B, ICA1L, CCDC57, ANKS3,
ARMCX4, LENG1, C6orf62, ACAP1, GAN, BSN-DT, APBA3, FADS2, ARL6, CLN6, POPDC1-AS1, KMT2C, CERCAM, H2BC18, AGO1, INVS, ANKRD31, FHIP2B, GMEB1, ATPSCKMT, CEBPG, BCAS4, ARHGEF18, ARSJ, LDOC1,
ABLIM3, GAL3ST4, CLCC1, ACE, CEP135, CFAP119, CCDC82, DNAJC4, CENPU, CFAP97, ADCK1, FOSL2, ADPRM, CCS, CLPB, CCNG1, GKAP1, CCNK, FAAH, GPX1, IQUB, CREB3L2, CELF6, COX5A, BCL6B,
CRTAP, ABCC5, AMN1, ANO10, CFAP53, FDXR, MAP3K21, FBXO8, FAM156A, ADGRB3, SACK1H, AP2M1, ERBB2, CRIP2, C2CD2, BET1, ERCC5, ELAC2, DBF4, EOLA1, INKA1, CFAP90, TEPSIN, CYCS, AAR2,
FAM89A, FEN1, CERS5, PRXL2A, ARMC9, ALDH4A1, FBXO25, BTBD9, KDM4D, CXADR, EPHB4, KIF18B, CCDC6, HSPG2, DNAJC18, COPG1, FDX2, SPINDOC, FBXW9, CCDC15, KANK2, CIT, ANKRD27, KICS2, ABCB10,
ATG9A, HIF1AN, CLCN7, HSP90AA1, ANAPC1, IPO9, ASB16-AS1, HLF, RMP64, CFAP58, APBA1, COQ6, CMTM4, CCDC87, CFAP20DC, KCMF1, CD200, HTR7P1, ALG10B, GDPD5, FBXO41, RETREG3, AP3S1, ACTR6, DNAJC27,
CHLSN, BAD, GPR137C, KLHL23, FAM193B, BSCL2, TENT5B, INPP5K, ALDH1L2, HOMEZ, FRS3, ALDH3A2, FAM171A2, MISO1, LENG9, TSLIG3A, CDC42EP2, B4GALNT1, HLCS, TOP6BL, CHCHD2, C1orf74, ARMC5, ACSL6, FAM229B,
HSPBP1, CNOT10, PATJ, CWC22, H2BC6, ALDH9A1, HSPA4L, H4C3, KIF13B, DTWD1, C15orf61, FAM86EP, HEXIM2, PUDP, DLX1, BNIP1, KMO, CCDC171, FARSB, KLRG2, FAM149A, KLF15, PAXX, KLHL35, DHCR7,
GTF2A1, AKAP11, GPS1, CCDC63, ARHGEF39, ARMC6, CORO2A, KAT2A, AK2, GBP1P1, ADI1, IFIT2, SAMTOR, ITGB7, EIF3I, GTF3C4, C11orf24, LINC02913, ECHDC3, FSIP1, CCR5, C5orf63, FBXO16, KPTN, GALNT10,
DNAJB2, BUD13, KLHL5, DHFR2, ARHGAP23, NDUFAF8, GPR176, ATXN1, COQ8B, CAMTA1, HHEX, AMZ2P1, AGK, ANXA7, CBX5, CNPY1, DENND5A, FARS2, FST, DELE1, ADCY9, ATG5, BMP2K, CCNG2, ACP2,
FAM20B, CENPS-CORT, CACTIN, ARFGEF3, FCF1, KIF3C, HAUS4, KRABD3, ADRA2A, CIDECP1, ACY3, DYM, FANCL
